Organism: Caenorhabditis elegans
Source: Alliance of Genome Resources disease annotations
Evidence codes: IEA electronic annotation

Associated genes (3):
- act-4 (Actin;Actin-4): implicated via orthology, IEA based on ACTG1 (Hsa)
- act-2 (Actin-2): implicated via orthology, IEA based on ACTG1 (Hsa)
- act-1 (Actin-1): implicated via orthology, IEA based on ACTG1 (Hsa)

Disease: Baraitser-Winter syndrome 2
A Baraitser-Winter syndrome that has material basis in heterozygous mutation in the ACTG1 gene on chromosome 17q25.
Identifier: DOID:0081113
Synonyms: BRWS2
Parent terms: is a autosomal dominant disease; is a Baraitser-Winter syndrome
